Gene set: regulation of stem cell division (GO:2000035)
Species: Drosophila melanogaster
Database: FlyEnrichr library GO Biological Process GeneRIF Predicted zscore
Set type: genes predicted for the term from their co-expression with genes already linked to it

Genes (27):
chif chm cno CtBP disp dlp fs(1)h Gug hang Ino80 jing kis kug Mi-2 N Nup153 Polr2A pon psq pzg S Set8 shg skd spen
Wnt5 zld
